Disease: Sexual Dysfunction, Physiological
Species: Homo sapiens
Database: Comparative Toxicogenomics Database
Identifier: MESH:D012735

Marker or mechanism genes (2):
- PRL (prolactin): PMID 10084644, 15677431
- DDO (D-aspartate oxidase): PMID 16525061

Therapeutic target genes (3):
- PTGER2 (prostaglandin E receptor 2): PMID 18726914
- PTGER1 (prostaglandin E receptor 1): PMID 18726914
- PTGER4 (prostaglandin E receptor 4): PMID 18726914
